Gene set: Cyclovirus PK5006 replication-association protein (gene: rep)
Species: Homo sapiens
Database: Enrichr library Virus-Host PPI P-HIPSTer 2020
Set type: human proteins that interact, or are predicted to interact, with a virus or viral protein
Resource: http://phipster.org/

Genes (36):
APP, B2M, BRCA1, CDK2, CFTR, CSNK2A1, DYNLL1, EGFR, ELAVL1, EZR, FN1, GRB2, HSPA5, MCM5, MSN, NPM1, PAICS, PFAS, PKM, PSMC1, PSMC5, RAD23B, RBM8A, RUVBL1, SQSTM1,
SRC, STAT1, STAT3, SUMO1, SUMO2, TAP2, TARS1, UBC, UBD, VCAM1, VCP
